Organism: Homo sapiens
Source: Harmonizome dataset GeneSigDB Published Gene Signatures
Set type: PubMedID
Association: gene-PubMedID associations by PubMedID of publication reporting gene signature
Measurement: association by data aggregation

Genes (15):
MAF ACSM1 CYP1B1 HPN RBP1 AMACR AGR2 ANGPT1 PTGDS RGS10 UAP1 ZNF146 SLC25A6 NELL2 AKR1B1

Gene list: 19699293-TableS8
Study: PMID:19699293
Link: http://genesigdb.org/genesigdb/signaturedetail.jsp?signatureId=19699293-TableS8
